# Neuronal cells, Neural crest

Organism: Mus musculus
Source: singleCellBase
Tissue: Neural crest

Markers, PMID 31171666 (3):
- Ets1 (Ets proto-oncogene 1, transcription factor)
- Foxd3 (forkhead box D3)
- Sox9 (SRY (sex determining region Y)-box 9)

Markers, PMID 31171666 (3):
Ets1, Foxd3, Sox9

Subtypes: Premigratory neural crest
Papers: Spatiotemporal structure of cell fate decisions in murine neural crest
